Organism: Candida albicans SC5314
Source: Candida Genome Database phenotype annotations

Genes whose perturbation gives this phenotype (1):
- SMF11: null, homozygous diploid, classical genetics PMID:37363924

Phenotype: nutrient uptake: increased (manganese(II) chloride)
Parent terms: is a nutrient uptake: increased
